# chemical compound accumulation: decreased (glutathione)

Organism: Saccharomyces cerevisiae S288C
Source: Saccharomyces Genome Database phenotype annotations

Genes whose perturbation gives this phenotype (13):
- YAP1 (DNA-binding transcription factor YAP1): null, classical genetics PMID:28479370
- GEX1 (glutathione exchanger): overexpression, classical genetics, ratio of reduced GSH/oxidized GSSG is 3/1 compared to 19/1 for wild type PMID:21490148
- GSH1 (glutamate--cysteine ligase): null, classical genetics, in biofilm mats PMID:18557947; null, classical genetics, YPD (72 h) PMID:21601516; null, classical genetics, glucose supplemented YPD | exponential phase, decrease in glutathione concentration exacerbated under high (10%) glucose conditions PMID:29277922
- HSP31 (glutathione-independent methylglyoxalase): null, classical genetics, both cellular and mitochondrial glutathione levels decreased PMID:26370081
- CRD1 (cardiolipin synthase): null, classical genetics, intracellular levels of reduced (GSH) and oxidixed (GSSG) glutathione reduced by 35.74 +/- 7.57% PMID:31672571
- GSH2 (glutathione synthase): null, classical genetics, in biofilm mats PMID:18557947; null, classical genetics, YPD (72 h) PMID:21601516
- HMX1 (Hmx1p): null, classical genetics, total glutathione level is 20% of wild-type PMID:21081499
- ERG6 (sterol 24-C-methyltransferase): null, classical genetics, catechol (1.6mg/ml), 359.54-fold decrease in the levels of glutathione in the null mutant compared to a 568.10-fold incre PMID:38450166
- YFH1 (ferroxidase): null, classical genetics PMID:18562474
- GND1 (phosphogluconate dehydrogenase (decarboxylating) GND1): null, classical genetics, glucose-containing, decreased levels of glutathione in the null mutant compared to wt after 12 hours in glucose-containi PMID:39273244
- CYS4 (cystathionine beta-synthase CYS4): null, classical genetics, YPD (72 h) PMID:21601516
- SAM1 (methionine adenosyltransferase SAM1): null, homozygous diploid, decrease in the amount of reduced GSH from 593.70 ± 77.40 μM/mg protein in wt cells to 497.43 ± 51.0 PMID:38961653
- GTO1 (omega-class glutathione transferase): null, classical genetics PMID:16936141

Parent terms: is a chemical compound accumulation: decreased
